microRNA set: RP4-604K5.1
Species: Homo sapiens
Database: miEAA, NPInter mature

microRNAs (11):
- hsa-miR-129-5p
- hsa-miR-130a-3p
- hsa-miR-146b-5p
- hsa-miR-151a-3p
- hsa-miR-151b
- hsa-miR-22-3p
- hsa-miR-330-3p
- hsa-miR-335-3p
- hsa-miR-6835-3p
- hsa-miR-708-3p
- hsa-miR-9-5p
